Rel (Relish)
Drosophila melanogaster, TFLink, small-scale evidence

Targets (11):
- Def (Defensin): electrophoretic mobility shift assay [REDfly]; PMID 17660749, 10409696, 20965965
- DptA (Diptericin A): electrophoretic mobility shift assay [REDfly]; PMID 17660749, 11017107, 20965965
- AttA (Attacin-A): electrophoretic mobility shift assay [REDfly]; PMID 17660749, 20965965
- CecC (Cecropin C): electrophoretic mobility shift assay [REDfly]; PMID 17660749, 20965965
- Mtk (Metchnikowin): electrophoretic mobility shift assay [REDfly]; PMID 17660749, 14731391, 20965965
- CecA2 (Cecropin A2): electrophoretic mobility shift assay [REDfly]; PMID 17660749, 20965965
- PGRP-SD (Peptidoglycan recognition protein SD): electrophoretic mobility shift assay [REDfly]; PMID 17660749, 20965965
- DptB (Diptericin B): electrophoretic mobility shift assay [REDfly]; PMID 17660749, 20965965; electrophoretic mobility shift assay [REDfly]; PMID 17660749, 20965965
- CecA1 (Cecropin A1): electrophoretic mobility shift assay [REDfly]; PMID 17660749, 20965965
- Drs (Drosomycin): electrophoretic mobility shift assay [REDfly]; PMID 17660749, 10409696, 20965965
- AttD (Attacin-D): electrophoretic mobility shift assay [REDfly]; PMID 17660749, 20965965; electrophoretic mobility shift assay [REDfly]; PMID 17660749, 20965965
